Regulator: TAF1L (TATA-box binding protein associated factor 1 like)
Species: Homo sapiens
Database: RegNetwork

Targets (1):
- TBP (TATA-box binding protein)
